siRNA-mediated long-distance post-transcriptional gene silencing
Arabidopsis thaliana, Gene Ontology annotations

An siRNA-mediated posttranscriptional gene silencing pathway in which small interfering RNAs (siRNAs) direct the cleavage of target mRNAs, and in which the silencing signal originates in one tissue and occurs in a different tissue.

Identifier: GO:0010495
Synonyms: siRNA-mediated long-distance posttranscriptional gene silencing
Parent terms: is a siRNA-mediated gene silencing by mRNA destabilization
Aspect: biological process
Evidence codes: IMP mutant phenotype

Genes annotated directly (2):
- NRPD1A (nuclear RNA polymerase D1A): acts upstream of or within, IMP PMID:17785412
- RDR2 (RNA-dependent RNA polymerase 2): acts upstream of or within, IMP PMID:17785412 | involved in, IMP PMID:34941388

Shown not to apply (1):
- AGO4 (Argonaute family protein): involved in, IMP PMID:17785412
